body width variant
Caenorhabditis elegans, WormBase phenotype annotations

Animals vary in the distance between dorsal and ventral sides when measured across the body at right angles to the length, from that observed in control animals.

Identifier: WBPhenotype:0001727
Parent terms: is a body size variant
Child terms with annotated genes: thin (369); small (655); fat (130); dumpy (408)
Further genes annotated only to more specific terms: 1249

Genes whose perturbation gives this phenotype (14):
- unc-31 (Calcium-dependent secretion activator): (allele) WBPaper00043908
- dhhc-13 (Palmitoyltransferase): (allele) WBPaper00045834
- egl-14: (allele) WBPaper00043908
- egl-31: (allele) WBPaper00043908
- unc-3 (Transcription factor unc-3): (allele) WBPaper00043908
- unc-4 (Homeobox protein unc-4): (allele) WBPaper00043908
- dpy-20 (Protein dumpy-20): (allele) WBPaper00043908
- dhhc-9 (Palmitoyltransferase): (allele) WBPaper00045834
- spe-10 (Palmitoyltransferase spe-10): (allele) WBPaper00045834
- pkc-1 (Protein kinase C;Protein kinase C-like 1B): (allele) WBPaper00043908
- unc-7 (Innexin;Innexin unc-7): (allele) WBPaper00043908
- egl-28: (allele) WBPaper00043908
- adt-2 (A disintegrin and metalloproteinase with thrombospondin motifs adt-2;Peptidase M12B domain-containing protein): (allele) WBPaper00038069
- unc-1 (Band 7 domain-containing protein;Protein unc-1): (allele) WBPaper00043908
